# RBPJ (recombination signal binding protein for immunoglobulin kappa J region)

Organism: Homo sapiens
Source: ChEA3 tissue library, fibroblast
Content: genes co-expressed with the factor in samples of this tissue

Co-expressed genes (300):
CNKSR2 SULT1A1 ZNF578 LRRC37A MARVELD3 FBXL17 EFR3B C16orf54 LLNLF-187D8.1 HMGN1P14 USF1 SCUBE1 PPM1N BCDIN3D ZNF652 ZNF268 MIA2 RSRC1 DPP6 MTHFD2P1 EMX2 DCUN1D3 CCNC RP5-994D16.11 TRIM72
TIMM50 ZNF333 GRM3 SPATA4 CFAP157 AC091493.1 RP11-334E6.2 ZNF397 CELF4 RGS9 ZNF280B ZSWIM1 PCDH17 PGBD4 ERBB3 U2AF1L4 ADNP STRIP2 PRCP GPR35 PPIL6 RP11-451G4.2 GPATCH2 STXBP4 DNASE1
LRRC4C RAB12 SDC3 RSKR RP11-113I24.1 SLITRK4 KCNJ3 ARID3A RP11-93O17.2 KIAA1210 LANCL3 ELAVL3 GPR85 DAW1 CACNA1A BTBD7P1 FMR1 SLC26A4 SUZ12P1 MYOG STK31 AMER3 RP11-43P5.1 DR1 KLHL30
C10orf67 METTL16 FGF8 PTGIR GRIN2A RHD MS4A2 SYT14 LMO3 ZNF66 FGF18 CD226 GPLD1 SLC25A48 MDGA2 PDE11A LYPD4 HTATSF1P1 PCDHB1 AC000367.1 MIX23 COA6 KXD1 ZDHHC15 RNF122
GDPGP1 SPATA17 CDKL1 TRIM41 RPS3AP46 KLLN CD3G ADH6 GDE1 UBTFL9 WDR36 CADPS RP11-154D6.2 LTB4R CACNA1E RP11-473P24.2 MPZL3 HIF3A CADM2 SERAC1 SLC35F1 SPINT2 ZNF546 ZNF320 TOX4
FAM184B PIGX KBTBD7 STAG2 NOG VAMP2 DAAM1 PIAS2 PDGFA PCDH9 NMD3 ARHGEF26 TNFRSF13C RNASEH2B FAM76A CEBPZOS DCLRE1C EYA1 TRIML2 RP11-44M6.3 FAM124A NEUROD1 PCNX2 SHROOM1 PER2
ZBTB20 XKR4 MRPS23 ITPRIPL1 ZNF414 ZC2HC1C RP11-503N18.5 PLD5 BPNT1 B3GALT1 HAUS5 THAP5 CNR2 TNFRSF25 GJD2 TIAL1 RHOXF2B PAK3 KCNJ15 CEP152 PLAG1 PAX1 TTC39C CCR4 B3GNT7
ANKRD13D ZNF100 RPGRIP1 MEMO1 CELF5 PAX5 ERCC4 KCNMB1 ZC3H8 WNT3 CLGN DENND4A FGF12 IL5RA HNRNPA1P54 CYCSP35 GPALPP1 GNPTAB MOGAT3 HOMER2 HDHD3 H2BC26 ZNF483 SHOX RAB2B
CTD-2299E8.1 GABBR2 SFI1 ACVR2B POU2F3 AC073055.2 GCM1 PPARG LIPH DNMT3A ITGAX ALG14 ZNG1E MMACHC MON1B RBFOX3 ANO5 CHST5 BTBD9 UBTFL11 RP11-354K4.1 CT55 ELAVL4 SP110 CAMK2B
HNRNPA1P40 CD47 ANKS1B OR7E126P TIPE1 NOX4 SLITRK5 RP4-569D19.5 NIFKP4 KHDRBS2 ZNF527 KAT8 FAM110B CASZ1 BAP1 CCDC180 EEF1A1P31 RUNX3 FCGR2A SENP2 FAM234B ACSF3 NKX3-1 MAFF FFAR2
DLX6 ZNF70 HOOK2 BTN3A2 SLC29A4 PPARA CTD-2369P2.10 PRRT2 THRB COL19A1 METTL9 RND2 TTLL5 BIRC3 FOXP2 RP1-34L19.1 DOK2 CACNA1D SRCIN1 RAD52 ROR1 CSMD1 RP11-480O10.2 RP11-38O23.4 RAD51C
AP000357.4 KIF3B HINT3 FILIP1 PCDHGB6 CTD-2062F14.2 NPAS3 CCNL1 SLITRK1 CARD8 SSH1 AC083899.1 MORC2 RP3-455H14.1 RIMKLA FBXO48 SLC30A7 ZNF778 MIGA1 NLGN3 ABC7-42418200C9.1 OPRK1 ZNF536 BROX MS4A10
